Organism: Homo sapiens
Source: ChEA3 tissue library, lung
Content: genes co-expressed with the factor in samples of this tissue

Co-expressed genes (300):
RP1-229K20.5, PTGS2, MNDA, KDM6B, RP11-925D8.3, RASGRP4, MXD1, GLT1D1, MTND5P32, TMEM88, CSF3R, MTCYBP23, MEFV, CSF2RB, ADGRE2, CXCL8, RBKS, ARL5B, FCGR3B, C5AR1, NAMPT, TREML4, FPR1, CXCR2, AC008984.7,
AQP9, MMP25, MYBPC3, MTND3P12, TREML5P, FFAR2, TNFRSF10C, OR52K3P, TULP2, CXCR1, CEACAM4, CLEC4D, OSM, FCAR, RP11-12A2.1, PHOSPHO1, SLC25A37, PROK2, HCAR3, ITGAX, CHSY1, ADGRE3, CLEC7A, VNN2, PTPRE,
RUBCNL, IL1RAP, SWT1, NFAM1, LARP1BP2, C19orf38, PHACTR1, RP11-398A8.1, IFRD1, SAMD4A, TET2, CLEC4E, RCBTB2P1, ZSWIM6, LILRB3, FGD4, ZNF106, GCA, LIPN, PPP1R15B, MCC, EVI5, TAC3, SOD2, LILRB2,
NUMB, NFKBIZ, GCNT1P3, DENND5A, HCAR2, CSRP2, C10orf105, NFKBID, CEACAM3, CFP, REM2, PLXNC1, DYSF, MTCO3P23, HAL, TREML2, TLR4, CR1, LILRA1, KLF7, S100A12, FPR2, P2RY13, RP11-848G14.5, RP11-206L10.2,
RUNX1T1, FRY, RP11-321E2.5, FAM157A, CAV3, GAPT, BCL2A1, MGAM, NCF2, SAT1, HRH2, NAMPTP1, CYB5D1, KALRN, WAS, TLR8, MTND6P9, JMJD1C, LRRTM2, RBMS1P1, NABP1, CSRNP1, ZNF462, PGA5, RP3-419C19.2,
ALG1L13P, NR4A3, HNRNPA1P49, RBMS3, NCF4, KIF13A, GLT8D2, ADGRG3, BACH1, S100A8, SLED1, NDUFB4P11, APOBEC3A, FBXL7, KRTAP4-9, KRTAP4-8, PPP1R15A, BCL6, NHSL2, RP11-34P13.15, CLEC4A, DOK3, IL36R, MME, TMEM154,
SLC12A1, PELI1, HECW2, TGFB3, TMCC3, FLT1P1, CD300LB, RGS2, ROBO3, USP15, TREM1, SLC43A2, C9orf72, RFTN2, AMPD2, ICAM1, SSH2, PLEK, SIGLEC5, IL1RN, ASPRV1, NFKB2, SIRPD, DGAT2, OXER1,
RP11-356C4.6, SEMA6D, PLAUR, C5orf58, CSF2RBP1, IVNS1ABP, LIMK2, LILRA6, BTBD19, ADGRE4P, FAM53C, BTNL3, CTD-3088G3.8, DDX60L, MIDEAS, TRIB1, THAP2, G0S2, GPATCH2L, PTPN5, FLT1, TREML3P, NDEL1, SPI1, RPL9P33,
DSE, ANTXR2, IGSF6, KRT8P42, HBEGF, TP53INP2, DENND2A, RELL1, RNF112, B3GNT5, RABGEF1, ELL2, RP4-669L17.8, FCN1, VNN3P, PRKG1, CRISPLD2, GK, RASL11B, STX16-NPEPL1, ETS2, FRZB, PAMR1, IL1A, RP11-678G14.6,
MAFF, BTNL8, CCDC102B, NLRP12, PLEKHG1, TPST1, MROH5, TSC22D2, CPPED1, RP11-468E2.4, RP11-779O18.2, PTPRG, KLF10, CHD1, FCGR1BP, GTF2IP20, MTND6P15, PDLIM3, PPFIBP1, CCR3, ACSL1, TLE3, ITGAM, LATS2, AC015688.3,
TMEM217, SLC8A1, HYCC1, COL24A1, ANK2, LYN, ITSN1, SLC12A6, CHRNA1, COL13A1, OR2B11, PLB1, EOGT, CDH23, PLXDC2, NEUROG2, MEF2C, IL1B, ATG16L2, NBPF10, VWCE, SNAI1, ZNF423, PRICKLE2, PGLYRP1,
INSYN2B, NCF1B, ST3GAL2, PPIF, RNF122, ADAMTS4, CCN1, ADAMTS6, TSPAN9, TSHZ3, TMEM167B, STXBP6, B3GALT2, ARG1, RELT, TCF4, SELL, IRAK3, CHST15, PLTP, ARHGAP10, SCHIP1, MICAL1, SEMA6B, CLEC12A

Transcription factor: CREB5 (cAMP responsive element binding protein 5)
